PD226058
Homo sapiens, Probes & Drugs

Targets (13):
- CYP2C9 (cytochrome P450 family 2 subfamily C member 9): biochemical pActivity 5.45
- ALDH1A1 (aldehyde dehydrogenase 1 family member A1): biochemical pActivity 4.4
- CYP2C19 (cytochrome P450 family 2 subfamily C member 19): biochemical pActivity 5.45
- KDM4E (lysine demethylase 4E): biochemical pActivity 4.55
- HPGD (15-hydroxyprostaglandin dehydrogenase): biochemical pActivity 4.55
- TSHR (thyroid stimulating hormone receptor): biochemical pActivity 5.5
- CYP1A2 (cytochrome P450 family 1 subfamily A member 2): biochemical pActivity 5.2
- HSD17B10 (hydroxysteroid 17-beta dehydrogenase 10): biochemical pActivity 4.5
- KMT2A (lysine methyltransferase 2A): biochemical pActivity 5.4
- MEN1 (menin 1): biochemical pActivity 5.4
- MAPT (microtubule associated protein tau): biochemical pActivity 4.82
- CYP3A4 (cytochrome P450 family 3 subfamily A member 4): biochemical pActivity 5.75
- TP53 (tumor protein p53): biochemical pActivity 5.0
